Phenotype: multiseptate cell with shmoo
Species: Schizosaccharomyces pombe
Database: PomBase single-locus phenotype annotations
Description: A cell phenotype in which a cell has more than one septum, and forms a mating projection.
Identifier: FYPO:0006015
Synonyms: multiseptate shmooing cell
Parent terms: is a multiseptate cell

Genes whose perturbation gives this phenotype (13):
- mug113 (protein mug113): mug113delta (deletion, microscopy) PMID:28410370
- ada2 (SAGA complex subunit Ada2): ada2delta (deletion, microscopy) PMID:28410370
- pzh1 (serine/threonine protein phosphatase Pzh1): pzh1delta (deletion, microscopy) PMID:28410370
- gfh1 (gamma tubulin complex GCP4 subunit Gfh1): gfh1delta (deletion, microscopy) PMID:28410370
- lys3 (saccharopine dehydrogenase Lys3): lys3delta (deletion, microscopy) PMID:28410370
- cmr2 (AMP binding enzyme): cmr2delta (deletion, microscopy) PMID:28410370
- exg1 (cell wall glucan 1,6-beta-glucosidase Exg1): exg1delta (deletion, microscopy) PMID:28410370
- pex5 (peroxisomal targeting signal receptor Pex5): pex5delta (deletion, microscopy) PMID:28410370
- phb1 (prohibitin Phb1): phb1delta (deletion, microscopy) PMID:28410370
- mid2 (septin ring organizing protein): mid2delta (deletion, microscopy) PMID:28410370
- rhp1602 (DNA translocase Rhp16b): rhp1602delta (deletion, microscopy) PMID:28410370
- pxl1 (paxillin-like protein Pxl1): pxl1delta (deletion, microscopy) PMID:28410370
- spn5 (meiotic septin Spn5): spn5delta (deletion, microscopy) PMID:28410370
